GO term: positive regulation of snRNA transcription by RNA polymerase II
Species: Mus musculus
Database: Gene Ontology annotations
Description: Any process that activates or increases the frequency, rate or extent of snRNA transcription mediated by RNA polymerase II.
Identifier: GO:1905382
Synonyms: positive regulation of snRNA transcription from Pol II promoter; positive regulation of snRNA transcription from RNA polymerase II promoter; up regulation of snRNA transcription from Pol II promoter; up regulation of snRNA transcription from RNA polymerase II promoter; up-regulation of snRNA transcription from Pol II promoter; up-regulation of snRNA transcription from RNA polymerase II promoter
Parent terms: is a positive regulation of transcription by RNA polymerase II; is a regulation of snRNA transcription by RNA polymerase II
Regulates: positively regulates snRNA transcription by RNA polymerase II
Aspect: biological process
Evidence codes: IEA electronic annotation; IMP mutant phenotype; ISO sequence orthology; ISS sequence or structural similarity

Genes annotated directly (3):
- Mepce (methylphosphate capping enzyme): involved in, ISS; IEA; ISO
- Larp7 (La ribonucleoprotein 7, transcriptional regulator): involved in, ISS; ISO
- Myod1 (myogenic differentiation 1): involved in, IMP PMID:25217815
